glycoside catabolic process (GO:0016139)
Homo sapiens, miEAA, GO Annotations indirect mature

microRNAs (61):
- hsa-miR-5692a
- hsa-miR-30b-5p
- hsa-miR-4701-5p
- hsa-miR-6891-5p
- hsa-miR-6811-5p
- hsa-miR-5196-5p
- hsa-miR-4747-5p
- hsa-miR-8062
- hsa-miR-2355-3p
- hsa-miR-576-5p
- hsa-miR-4518
- hsa-miR-6750-5p
- hsa-miR-548s
- hsa-miR-30c-5p
- hsa-miR-766-5p
- hsa-miR-3173-3p
- hsa-miR-6732-5p
- hsa-miR-30d-5p
- hsa-miR-197-3p
- hsa-miR-4781-3p
- hsa-miR-4753-5p
- hsa-miR-6768-3p
- hsa-miR-193b-3p
- hsa-miR-552-3p
- hsa-miR-3928-3p
- hsa-miR-4722-5p
- hsa-miR-4755-3p
- hsa-miR-676-3p
- hsa-miR-30a-5p
- hsa-miR-4284
- hsa-miR-1266-5p
- hsa-miR-4257
- hsa-miR-125a-3p
- hsa-miR-4435
- hsa-miR-1286
- hsa-miR-6856-5p
- hsa-miR-4725-3p
- hsa-miR-6758-5p
- hsa-miR-24-3p
- hsa-miR-588
- hsa-miR-4271
- hsa-miR-6822-5p
- hsa-miR-30e-5p
- hsa-miR-331-3p
- hsa-miR-769-5p
- hsa-miR-4716-5p
- hsa-miR-193b-5p
- hsa-miR-6511b-5p
- hsa-miR-6823-5p
- hsa-miR-615-3p
- hsa-miR-3934-3p
- hsa-miR-4533
- hsa-miR-6783-5p
- hsa-miR-3187-3p
- hsa-miR-6847-5p
- hsa-miR-4710
- hsa-miR-455-3p
- hsa-miR-296-3p
- hsa-miR-3915
- hsa-miR-873-5p
- hsa-miR-6780b-5p
